Transcription factor: RIMBP2 (RIMS binding protein 2)
Species: Homo sapiens
Database: TFLink, small- and large-scale evidence

Targets (1463):
AAMP, AAR2, AARS2, AARSD1, AASDH, ABCB8, ABCF2, ABHD13, ABHD18, ABITRAM, ABRAXAS2, ABT1, ACAD10, ACAD9, ACBD3, ACBD6, ACO2, ACOX3, ACTL6A, ACTR2, ADAP2, ADAR, ADAT2, ADHFE1, ADPRM,
ADPRS, ADSL, AFG2A, AFG2B, AGPS, AIP, AIRIM, AKAP3, ALDH6A1, ALG1, ALG11, ALG2, ALG5, ALG8, ALKBH1, ALKBH3, ALKBH8, ALYREF, ANAPC2, ANGEL2, ANKFY1, ANKRA2, ANKRD11, ANKRD13C, ANKRD13C-DT,
ANKRD24, ANKRD40, ANKRD54, ANKS1A, AOPEP, AP4E1, AP4M1, AP5S1, AP5Z1, APBA3, API5, APIP, APOOL, AQR, ARAP1, AREL1, ARFGEF2, ARFIP2, ARFRP1, ARHGAP1, ARID3B, ARL1, ARL13B, ARL6, ARL6IP6,
ARMC1, ARPC1A, ASB6, ASB7, ASF1B, ASH1L, ATAD3A, ATAD3B, ATAD5, ATF6, ATG14, ATG4C, ATL2, ATP13A1, ATP13A4, ATP5MF-PTCD1, ATP5MK, ATP5PD, ATP6AP1L, ATP6V1D, ATP6V1G1, ATP7B, ATPAF2, ATRIP, ATRN,
ATXN1L, AURKA, B3GALT6, B4GALT7, BAG4, BAG5, BBS1, BBS10, BBS4, BBX, BCAS2, BCAS3, BCCIP, BCKDHA, BCL2L13, BECN1, BET1, BICRAL, BMP1, BMS1, BOD1, BOD1L1, BOP1, BORA, BORCS7,
BORCS7-ASMT, BORCS8, BPGM, BRAP, BRD9, BRF2, BRK1, BRMS1, BRPF1, BRSK1, BTAF1, BTF3, BUD13, BYSL, C12orf43, C15orf40, C16orf95, C17orf100, C1orf52, C21orf58, C22orf23, C2CD2L, C3orf38, C6orf120, C8orf33,
C8orf44, CAAP1, CACTIN, CALM1, CALM2, CALM3, CAPN10, CAPZA1, CASP9, CATSPERD, CCAR2, CCDC121, CCDC124, CCDC174, CCDC191, CCDC25, CCDC28A-AS1, CCDC43, CCDC66, CCDC77, CCDC86, CCDC90B, CCDC97, CCND3, CCNL2,
CDADC1, CDC16, CDC20, CDC23, CDC26, CDCA5, CDCA8, CDK11A, CDK11B, CDK2AP2, CDK5RAP1, CDKAL1, CDKN2C, CDKN2D, CELF1, CENATAC, CENPBD1P, CENPF, CENPK, CENPL, CENPP, CENPQ, CENPS, CENPW, CEP192,
CEP63, CEP76, CEP89, CETN2, CFAP298, CFAP298-TCP10L, CFAP410, CFAP52, CFAP57, CGGBP1, CHCHD1, CHCHD2, CHD9, CHMP1B, CHUK, CHURC1-FNTB, CIAO1, CIAO2A, CIRSR, CKAP2L, CKAP5, CKS1B, CLASP1, CLNS1A, CMSS1,
CMTR1, CNOT11, CNOT4, CNOT7, CNPY4, CNST, CNTD1, COA3, COA5, COA6, COA8, COG2, COG4, COG7, COIL, COMMD1, COMMD10, COMMD2, COMMD9, COPA, COPE, COPS2, COQ10B, COQ4, COQ9,
COX10, COX16, CPSF1, CPSF7, CRAMP1, CRBN, CRLS1, CRYZ, CSPP1, CSTF2, CTC1, CTDNEP1, CTU2, CUL9, CWC15, CWC22, CWC27, CWF19L1, CWF19L2, CYB5R5, CYCS, CZIB, DARS2, DBF4B, DBT,
DCAF1, DCAKD, DCP1A, DCTN5, DDA1, DDX19A, DDX21, DDX46, DDX49, DDX51, DDX55, DEDD2, DEF6, DERL2, DESI1, DFFA, DGAT1, DGCR8, DHPS, DHRS1, DHX35, DIAPH3, DIS3, DLG2, DMAP1,
DNAAF10, DNAAF5, DNAJC11, DNAJC2, DNAJC30, DNAJC8, DPH1, DPH2, DPH3, DPH6, DPM1, DPP8, DPY19L4, DPY30, DR1, DRAM2, DROSHA, DTL, DTWD1, DUS1L, DUSP12, DYNC2I1, DZANK1, DZIP3, EAPP,
EARS2, ECSIT, EDC3, EDC4, EDF1, EEF1AKMT4-ECE2, EEF1E1, EEF1E1-BLOC1S5, EEFSEC, EFCAB14, EFCAB7, EHMT1, EIF1AD, EIF2B1, EIF2B2, EIF2D, EIF3G, EIF5B, EIPR1, ELK4, ELP1, ELP4, EMC1, EMC4, EMC6,
EMC7, EMC8, EME1, EME2, EMG1, EMSY, ENDOV, ENPP3, ENTR1, ENY2, EPG5, EPRS1, ERAL1, ERCC4, ERCC8, ERGIC2, ERH, ERLEC1, ERLIN2, ERP44, ESF1, ESS2, ESYT1, ETAA1, EXOC2,
EXOC4, EXOC8, EXOSC1, EXOSC10, EXOSC5, EXOSC6, EXOSC9, FAAP24, FADS2, FAF1, FAHD2A, FAM133B, FAM149B1, FAM156A, FAM161B, FAM162A, FAM187A, FAM204A, FAM216A, FAM222B, FAM227B, FAM228B, FAM32A, FAM89B, FAM91A1,
FANCB, FANCD2, FARS2, FASTK, FASTKD3, FASTKD5, FAU, FBXL12, FBXL18, FBXL9P, FBXO15, FBXO22, FBXO28, FBXO45, FBXW7, FBXW9, FCF1, FDX2, FEM1A, FEM1B, FEN1, FERRY3, FKTN, FLAD1, FOXA3,
FOXRED1, FRA10AC1, FRS2, FRS3, FSAF1, FUBP1, GADD45GIP1, GAK, GALK2, GALNS, GANC, GATAD1, GATB, GATC, GATM, GBF1, GCN1, GEMIN7, GET4, GFER, GFM2, GGCT, GHITM, GID4, GID8,
GINS1, GIPC2, GLB1L, GLMP, GLRX3, GLT8D1, GMEB2, GMPPB, GNPAT, GNPTG, GOLGA3, GOLGA4, GOLT1B, GORAB, GOSR1, GOT2, GPAA1, GPALPP1, GPATCH3, GPATCH4, GPBP1L1, GSTCD, GTF2E1, GTF2F2, GTF2H3,
GTF3C2, GTF3C3, GTF3C4, GTF3C5, GUCD1, GUF1, GYS1, HACL1, HADHA, HAGH, HARS2, HASPIN, HAT1, HAUS2, HAUS3, HAX1, HDAC6, HDGF, HEATR1, HECTD3, HELQ, HIGD2A, HIGD2B, HINT3, HMBOX1,
HMGB1, HMGXB4, HNRNPA0, HPS4, HPS6, HS2ST1, HSD17B10, HSF1, HSF2BP, HSPA9, HSPB6, HSPH1, HTD2, HTT, HUS1, HYCC2, IARS1, IBA57, IDH3B, IFT140, IFT20, IFT56, IFTAP, IGHMBP2, ILF3,
IMMP1L, ING4, ING5, INO80B, INO80B-WBP1, INTS1, INTS14, INTS15, INTS4, INTS7, INTS9, INVS, IPO4, IQCH, IRGQ, ISCU, IST1, ISY1, JMJD4, JTB, KATNIP, KAZALD1, KBTBD4, KCTD10, KCTD5,
KDM4D, KDM5A, KDM8, KHDC4, KIAA0825, KIAA1143, KIAA2013, KIF14, KIF15, KIF18A, KIF20B, KIF2C, KLF6, KLHDC10, KLHDC4, KLHL17, KLHL20, KLHL7, KMT2D, KNTC1, KPNA6, KPTN, KRR1, KTI12, LARP7,
LARS2, LAS1L, LCLAT1, LCMT1, LCMT2, LDAH, LEO1, LIAS, LIG4, LIN7C, LMBRD2, LMF2, LMTK2, LNP1, LONP1, LONP2, LPXN, LRPPRC, LRRC14, LRRC40, LRRC41, LRRC46, LRRC47, LRRC57, LSG1,
LSM7, LYRM4, LYSMD1, LZIC, LZTR1, MAEA, MAF1, MAGOH, MAGOHB, MAN2C1, MAP3K12, MAP3K4, MAP3K7, MAP4K1, MAPDA, MAPKAPK5, MARK4, MASTL, MAU2, MAZ, MBTPS2, MCEE, MCM3AP, MCM4, MCMBP,
MCPH1, MDH1, MDH1B, MDH2, MDP1, MECR, MED1, MED16, MED18, MED19, MED20, MED21, MED23, MED27, MED28, MED4, MED6, MED8, MED9, MEF2B, METTL16, METTL18, METTL25, METTL25B, METTL2A,
METTL2B, METTL4, METTL5, MIER1, MIGA1, MIMS1, MIS12, MIS18A, MIS18BP1, MITD1, MIX23, MKRN2, MMUT, MNAT1, MNS1, MOCS3, MON2, MORN2, MOSPD2, MPLKIP, MRFAP1L1, MRM2, MRM3, MRPL10, MRPL12,
MRPL13, MRPL16, MRPL18, MRPL20, MRPL21, MRPL22, MRPL27, MRPL3, MRPL30, MRPL32, MRPL36, MRPL39, MRPL43, MRPL44, MRPL46, MRPL47, MRPL50, MRPL54, MRPL55, MRPL57, MRPL58, MRPL9, MRPS10, MRPS11, MRPS14,
MRPS15, MRPS16, MRPS17, MRPS18A, MRPS18C, MRPS23, MRPS28, MRPS30, MRPS31, MRPS34, MRPS35, MRS2, MRTO4, MST1, MTBP, MTERF4, MTF1, MTF2, MTG2, MTHFSD, MTMR14, MTMR4, MTMR9, MTOR, MTPN,
MTRF1, MTX3, MUL1, MYDGF, MYSM1, MZT1, MZT2A, MZT2B, NACC1, NAF1, NAT10, NBAS, NCAPD2, NCAPH, NCAPH2, NCBP2, NCBP2AS2, NDOR1, NDUFA10, NDUFA12, NDUFA2, NDUFA7, NDUFA9, NDUFAB1, NDUFAF1,
NDUFAF2, NDUFAF5, NDUFAF7, NDUFAF8, NDUFB5, NDUFB6, NDUFB7, NDUFC2-KCTD14, NDUFS4, NDUFS5, NDUFS6, NDUFV1, NDUFV3, NEIL3, NEK2, NEURL2, NEURL4, NFE2L2, NFX1, NGDN, NIF3L1, NIPA2, NIT1, NKAP, NLE1,
NLGN2, NME1, NME2, NME3, NMNAT1, NOA1, NOB1, NOC2L, NOC4L, NOL10, NOL7, NOL9, NOM1, NOP16, NOP53, NOP58, NOP9, NOXO1, NPIPB2, NPM3, NSA2, NSDHL, NSL1, NSUN5, NUDC,
NUDCD1, NUDT1, NUDT15, NUDT5, NUDT6, NUDT9, NUFIP1, NUP133, NUP155, NUP205, NUP214, NUP37, NUP42, NUP54, NUP85, NUP93, NVL, OBI1, ODR4, OGFOD1, OGFOD3, OPA1, ORC1, ORC3, OXLD1,
OXNAD1, PABIR1, PAF1, PAGR1, PALB2, PARK7, PARL, PARP3, PARPBP, PASK, PCID2, PCLAF, PCNP, PCNT, PDAP1, PDCD10, PDCD11, PDCD2, PDCD7, PDE12, PDE6D, PDHB, PDSS2, PEF1, PEMT,
PEPD, PET100, PEX1, PEX13, PEX3, PFDN1, PGAM5, PGBD4, PGGT1B, PGLS, PHAF1, PHB2, PHF5A, PHF7, PHKA2, PIBF1, PIDD1, PIGC, PIGG, PIGK, PIGL, PIGO, PIGT, PIH1D1, PIH1D2,
PIK3R4, PINLYP, PINX1, PITHD1, PKN2, PLAA, PLEKHM3, PMF1, PMPCA, PMPCB, PNO1, PNPLA7, PNPT1, POLDIP2, POLH, POLN, POLR1A, POLR1F, POLR2K, POLR3A, POLR3D, POMK, POMP, POP5, PPAN,
PPID, PPIG, PPIH, PPIL2, PPIL3, PPIL4, PPME1, PPOX, PPP1R12B, PPP1R8, PPWD1, PRDM10, PRICKLE4, PRKDC, PRMT7, PROSER3, PRPF38A, PRPF38B, PRPF6, PRRC2C, PSCA, PSMA2, PSMA5, PSMB1, PSMB6,
PSMB7, PSMC1, PSMC5, PSMD1, PSMD12, PSMD4, PSMD9, PSME3, PSPH, PSTK, PTCD1, PTCD2, PTCD3, PTGES3L, PTK6, PTRHD1, PUM3, PURB, PURG, PWP1, QPCTL, QRSL1, QTRT1, R3HDM1, RAB12,
RAB2B, RAB34, RABL6, RAD23A, RAD51AP1, RAD51C, RAD54B, RAD54L, RALBP1, RALGAPB, RANBP2, RANBP3, RARS1, RARS2, RBBP5, RBIS, RBM17, RBM18, RBM19, RBM22, RBM26, RBM28, RBM42, RBM45, RBM48,
RBSN, RBX1, RDH10, RECQL, RECQL4, RECQL5, RER1, REXO1, REXO4, RFC1, RFNG, RFWD3, RFX2, RFXANK, RGS5, RIBC1, RICTOR, RLF, RNASEH2A, RNF113A, RNF139, RNF151, RNF166, RNF26, RNMT,
RO60, RPAP1, RPF1, RPF2, RPGRIP1L, RPIA, RPL13, RPL14, RPL18A, RPL24, RPL29, RPL6, RPL7L1, RPL9, RPLP2, RPP14, RPRD1B, RPS15, RPS16, RPS2, RPS21, RPS23, RPS6KB1, RPS6KB2, RPS7,
RPTOR, RPUSD2, RPUSD4, RRP15, RRP36, RRP9, RRS1, RSRC2, RTEL1-TNFRSF6B, RTN4IP1, RTTN, RUNDC1, RWDD1, SAMD10, SAMM50, SAP18, SAP30BP, SART1, SASS6, SBDS, SCFD2, SCRN3, SDAD1, SDE2, SDF2,
SDHAF2, SDHD, SEC13, SEC22B, SEC23IP, SEC61B, SECISBP2, SELENOH, SEM1, SENP1, SENP3, SENP3-EIF4A1, SEPSECS, SERPINI1, SETD3, SF3B3, SF3B5, SF3B6, SFSWAP, SGK3, SGSM2, SH2B1, SHC1, SHLD3, SIKE1,
SIRAL1, SIRT3, SIRT6, SIVA1, SKA3, SKP2, SLC24A1, SLC25A12, SLC25A16, SLC25A51, SLC25A53, SLC30A6, SLC33A1, SLC35A5, SLC35E1, SLC35F5, SLC39A6, SLC39A9, SLC4A1AP, SLC7A6OS, SLIRP, SLX9, SMARCAD1, SMC2, SMCR8,
SMG7, SMIM12, SMIM26, SMU1, SNAPC2, SNAPC5, SNIP1, SNRNP200, SNRNP40, SNRNP70, SNRPA1, SNRPB, SNRPB2, SNRPC, SNRPD1, SNRPD3, SNRPG, SNX13, SNX17, SNX29, SNX8, SOCS4, SOS1, SOX7, SPCS2,
SPG7, SPHK2, SPOUT1, SPPL2B, SPRYD4, SPTLC1, SRD5A1, SREK1IP1, SRGAP3, SRP14, SRP9, SRPRA, SRRD, SRRM5, SRRT, SRSF1, SRSF11, SSNA1, SSU72, ST13, STAM, STAM2, STEEP1, STIL, STK16,
STK36, STMN3, STOML2, STX16, STX16-NPEPL1, STYXL1, SUCLA2, SUGCT, SUGP1, SUMF1, SUPT5H, SUPT6H, SUPT7L, SUPV3L1, SURF2, SYF2, SYVN1, TACO1, TAF11, TAF12, TAF13, TAF2, TAF3, TAF5, TAF5L,
TAF8, TARS1, TARS2, TAS1R1, TATDN3, TAX1BP3, TBC1D15, TBC1D22B, TBC1D23, TBC1D8, TBCC, TBL3, TBP, TCEANC2, TCERG1, TCHP, TCP1, TDG, TEPSIN, TERF2IP, TEX14, TFB2M, TFIP11, TGDS, THADA,
THBS3, THBS4, THOC1, THOC2, THRAP3, TICRR, TIGD1, TIGD7, TIMM10B, TIMM13, TIMM17A, TIMM21, TIMM29, TIMM8B, TIMMDC1, TJAP1, TLN2, TM9SF1, TMA16, TMED10, TMEM126A, TMEM126B, TMEM127, TMEM128, TMEM131,
TMEM175, TMEM179B, TMEM183A, TMEM203, TMEM208, TMEM218, TMEM222, TMEM223, TMEM230, TMEM242, TMEM248, TMEM256, TMEM256-PLSCR3, TMEM258, TMEM259, TMEM41A, TMEM43, TMEM68, TMPPE, TMTC3, TMX2, TNFAIP1, TNKS, TOMM22, TOMM5,
TOMM6, TOMM7, TOMM70, TONSL, TOP2A, TOP3A, TOP3B, TP53, TPGS1, TPR, TPRN, TRAIP, TRAPPC10, TRAPPC12, TRAPPC13, TRAPPC4, TRAPPC6A, TRIAP1, TRIM4, TRIM46, TRIM52, TRIM66, TRIP4, TRIT1, TRMT10C,
TRMT13, TRMT61A, TRMT61B, TROAP, TRUB1, TRUB2, TSEN15, TSEN2, TSLIG2, TSLIG3B, TSN, TSNAX, TSNAX-DISC1, TSNAXIP1, TSPAN10, TSR2, TSR3, TTC17, TTC31, TTC32, TTC4, TTC7A, TTI1, TUBD1, TUBGCP3,
TUBGCP6, TUSC2, TXNL1, TYK2, TYW2, TYW3, TYW5, U2AF1L4, UBAP2, UBE2D4, UBE2L6, UBE2V2, UBE3B, UBE4A, UBFD1, UBIAD1, UBL5, UBL7, UBQLN1, UBQLN4, UBR4, UBXN1, UFD1, UGGT1, UMAD1,
UMPS, UNC50, UQCC4, UQCC6, UQCR10, UQCRH, URB2, URGCP, URM1, UROD, UROS, USE1, USP16, USP21, USP24, USP42, USP54, USP8, UTP15, UTP20, UTP23, UTP3, VAC14, VAMP3, VCPIP1,
VCPKMT, VIRMA, VMA12, VMA22, VMAC, VPS13B, VPS16, VPS25, VPS26B, VPS33A, VPS36, VPS37A, VPS4B, VPS50, VRK3, VTI1A, VWA8, WARS2, WASHC5, WDHD1, WDR18, WDR24, WDR27, WDR33, WDR4,
WDR43, WDR48, WDR53, WDR5B, WDR7, WDR73, WDR75, WDR77, XAB2, XPC, XPNPEP3, XPO5, XRRA1, XTBD1, XXYLT1, YARS2, YBEY, YIPF2, YIPF3, YIPF4, YJU2, YME1L1, YRDC, ZBTB6, ZC3H18,
ZC3HC1, ZCCHC17, ZCCHC4, ZCCHC9, ZCRB1, ZDHHC16, ZDHHC3, ZDHHC6, ZFPL1, ZFYVE26, ZHX1-C8orf76, ZKSCAN4, ZKSCAN8, ZMAT5, ZMPSTE24, ZNF12, ZNF133, ZNF138, ZNF165, ZNF17, ZNF189, ZNF2, ZNF212, ZNF26, ZNF260,
ZNF35, ZNF383, ZNF394, ZNF407, ZNF408, ZNF511-PRAP1, ZNF514, ZNF524, ZNF526, ZNF530, ZNF551, ZNF561, ZNF576, ZNF579, ZNF580, ZNF581, ZNF585B, ZNF622, ZNF646, ZNF668, ZNF721, ZNF770, ZNF778, ZNF785, ZNF79,
ZNF791, ZNF830, ZNF837, ZNF862, ZNHIT6, ZNRD2, ZSCAN16, ZSCAN20, ZSCAN22, ZSCAN25, ZSCAN30, ZSWIM8, ZWILCH
